small GTPase-mediated signal transduction
Nakaseomyces glabratus CBS 138, Gene Ontology annotations

An intracellular signaling cassette in which a small monomeric GTPase relays a signal.

Identifier: GO:0007264
Synonyms: small GTPase mediated signal transduction
Parent terms: is a intracellular signaling cassette
Child terms with annotated genes: Ras protein signal transduction (2); septation initiation signaling (3); Ran protein signal transduction (1)
Aspect: biological process
Evidence codes: IEA electronic annotation

Genes annotated directly: acts upstream of or within, IEA (16):
- CAGL0J04642g
- RHO4 (Rho family GTPase RHO4)
- CAGL0G08558g
- DSS4 (guanine nucleotide exchange factor DSS4)
- CAGL0G06226g
- CAGL0J05632g
- GEM1 (ERMES complex Ca(2+)-binding regulatory GTPase GEM1)
- CAGL0F05269g
- CAGL0E03476g
- CAGL0J11242g
- CAGL0J07260g
- BEM2 (GTPase-activating protein BEM2)
- GDI1 (Gdi1p)
- CAGL0G05764g
- CAGL0D06512g
- BUD5 (Ras family guanine nucleotide exchange factor BUD5)

Further genes annotated to more specific terms (6):
- CAGL0G03047g
- CAGL0H01639g
- CAGL0I07909g
- CAGL0J05346g
- RAS1 (Ras family GTPase RAS1)
- TEM1 (Ras family GTPase TEM1)
